ZNF132 (zinc finger protein 132)
Homo sapiens, ChEA3 tissue library, endocrine glands

Content: genes co-expressed with the factor in samples of this tissue

Co-expressed genes (300):
HECTD1, ESYT2, GOLGB1, GTF2I, ALMS1, TRRAP, DGKI, PIK3R4, DMXL1, CDK14, FAT4, TP53BP1, PCM1, ZNF510, SETX, SND1, SEL1L, COPA, CRYBG3, COG5, ZNF214, ZNF148, KMT2C, ZNF772, RANBP2,
RALGAPA1, ZFYVE9, MTR, CHD6, TASP1, SOS2, NNT, NR3C2, ZZZ3, ANKIB1, MDN1, DENND4C, CPD, RPL17P17, STON2, CHD8, ITPR1, MAGI1, GTF3C1, SYNE2, ZNF782, TCF20, VPS13D, RPN1, ARID1B,
EXOC4, TMED10, PALS1, TOGARAM1, DYNC1H1, ARHGEF34P, MON2, LRGUK, UBE3A, SPECC1L, ZFP62, GFPT1, CABIN1, HERC1, FOCAD, BIRC6, BCL2, UTRN, CDKL2, TMEM248, IQGAP1, CEP128, KDM3B, LRP2, CEP192,
CNOT1, DNAH6, SCAF8, KDM4C, CBX5, WDR7, RALGAPA2, BLTP1, LRP6, RP11-476C8.2, CMTM4, USP9X, ZNF17, MSH3, GOLGA4, HECTD4, XXBAC-B562F10.11, SH3RF1, DNAJC3, CLDN20, AHCYL2, DOCK1, CEP350, SLFN11, CPLANE1,
CAPN7, SNTB2, TMED8, RP11-317B17.4, ADGRL2, ASB9P1, TCF12, MAGI3, RAPH1, AREL1, ERC1, TRAPPC10, DLG1, NMNAT1P1, HIPK1, COL4A5, RAPGEF2, RP11-73M18.11, SLC4A4, CDK13, AC007000.10, PRTG, TRIM2, KLHDC10, ZNF398,
AKAP9, KMT2E, HNRNPLL, LRIG1, RELL1, PJA2, ZNF146, USP54, SPTLC3, SPAG9, TMTC2, KIAA1671, RABGAP1, SNX19, CTD-2553L13.7, SACK1B, DOP1A, AP3B1, CTTNBP2, SSR1P1, SLC2A3P4, STXBP5L, GLIS3, LCLAT1, AC124312.1,
RELCH, CTAGE4, RP11-320P11.1, PATJ, LNPEP, SHPRH, RP11-528A10.2, GLG1, SETD3, SPG11, HOMER1, SORT1, FER, MAP3K4, CALR, NEBL, FNDC3A, ATP1B1P1, RP11-106E7.1, WWOX, SP3, ERCC6, SCUBE3, SNX18P1Y, WDR72,
PFKFB2, BBS9, CCDC7, CTAGE8, MAGT1, LRP1B, VPS13C, B4GALNT2, TEX47, KTN1, WAPL, CDON, ARHGAP5, TRAK1, ALDH18A1, NRBF2P5, TVP23CP1, UBR3, KLHL18, PXK, ZFP3, EML4, TOMM70, MANBA, ADGRA3,
SMCHD1, IGSF9B, CHCHD4P5, DICER1, SLC2A3P2, RYK, ZMAT4, FBXO25, CTC-493P15.2, PBX1, SETD2, ZNF808, KIAA0753, UBN2, AC003989.4, DYRK1A, RYR2, FHDC1, POLI, DDX10P1, ELF2, NCOA2, TASOR2, ZFP28, ERVW-1,
GPR107, RP11-665C16.1, HUWE1, STARD13, OTUD4P1, CTNNB1, PCDH7, TRIM4, ZNF460, LARP1B, RP11-98J23.1, RP11-98J23.2, DDX31, LRBA, DPY19L2P1, FBXO34, TOP2B, FAM8A1, PCDHGB9P, LIG3, SLC20A2, GPD2, TEX2, LONRF1, ATXN1,
MYO5C, PRR14L, IRS4, YBX1P3, CTNND1, FBXL3, RBM33, ZNF594, KIAA0825, ZNF420, FNDC3B, ZNF644, PCDHGB3, CUX1, ANKRD27, SCAF11, FLNB, ZNF804B, C17orf78, SLC11A2, PDIK1L, ATP9A, RBFOX2, HMCN1, GREB1L,
MYO9A, LRRC1, ELMO1, ERLIN2, ARHGEF5, USP37, BNIP3P10, SMARCA2, N4BP2, DNAH7, SPTAN1, TRMT9B, RPS17P13, ZNF655, LPGAT1, CYP51A1P3, RP1-131F15.2, AAGAB, FRAS1, BRAF, GRHL2, PTPN21, TPR, RP11-124L9.2, RALGAPB
